Disease: HELLP syndrome
Species: Mus musculus
Database: Alliance of Genome Resources disease annotations
Description: A severe pre-eclampsia characterized by hemolysis, elevated liver enzyme and low platelet count.
Identifier: DOID:13133
Synonyms: hemolysis, elevated liver enzymes, lowered platelets
Parent terms: is a severe pre-eclampsia; is a syndrome
Evidence codes: IEA electronic annotation

Associated genes (6):
- Adamts13 (ADAM metallopeptidase with thrombospondin type 1 motif 13): marker via orthology, IEA based on ADAMTS13 (Hsa)
- Erbb2 (erb-b2 receptor tyrosine kinase 2): marker via orthology, IEA based on ERBB2 (Hsa)
- Fas (Fas cell surface death receptor): marker via orthology, IEA based on Fas (Rno) | implicated via orthology, IEA based on FAS (Hsa)
- Cd40lg (CD40 ligand): marker via orthology, IEA based on CD40LG (Hsa)
- Ahsp (alpha hemoglobin stabilizing protein): marker via orthology, IEA based on AHSP (Hsa)
- Fasl (Fas ligand): marker via orthology, IEA based on Faslg (Rno) | implicated via orthology, IEA based on FASLG (Hsa)
